Disease: physical disorder
Species: Mus musculus
Database: Rat Genome Database disease ontology annotations
Description: A disease that has material basis in a genetic abnormality, error with embryonic development, infection or compromised intrauterine environment.
Identifier: DOID:0080015
Synonyms: congenital disorder
Parent terms: is a disease
Child terms with annotated genes: congenital hypothyroidism (63); congenital stationary night blindness (26); visceral heterotaxy (55); congenital adrenal insufficiency (1); congenital muscular dystrophy (53); orofacial cleft (283); congenital generalized lipodystrophy (9); severe congenital neutropenia (21); primary congenital glaucoma (8); congenital bile acid synthesis defect (6); congenital intrinsic factor deficiency (1); congenital adrenal hyperplasia (18); spondyloepiphyseal dysplasia with congenital joint dislocations (2); renal-hepatic-pancreatic dysplasia (2); congenital ptosis (9); omphalocele (3); agnathia-otocephaly complex (3); congenital stromal corneal dystrophy (1); lethal congenital contracture syndrome (12); congenital chylothorax (3); congenital hereditary endothelial dystrophy of cornea (1); autosomal recessive congenital ichthyosis (35); congenital central hypoventilation syndrome (8); T-cell immunodeficiency, congenital alopecia, and nail dystrophy (1); congenital diarrhea (15); neurocardiorenal malformation syndrome (1); immune dysregulation, neurodevelopmental defects, and colitis (1); neural tube defect (175); Compton-North congenital myopathy (1); congenital myopathy 4A (8); congenital fibrosis of the extraocular muscles (13); bladder exstrophy-epispadias-cloacal exstrophy complex (26); cleft palate-lateral synechia syndrome (1); multiple congenital anomalies-hypotonia-seizures syndrome (4); nonsyndromic congenital nail disorder (20); caudal regression syndrome (5); autosomal dominant congenital deafness with onychodystrophy (1); laryngomalacia (69); arthrogryposis multiplex congenita (119); lethal congenital glycogen storage disease of heart (1); congenital amegakaryocytic thrombocytopenia (2); developmental and epileptic encephalopathy 117 (1); congenital hypotrichosis with juvenile macular dystrophy (1); congenital mirror movement disorder (4); palmoplantar keratoderma and congenital alopecia 1 (1); congenital leptin deficiency (2); epidermolysis bullosa with congenital localized absence of skin and deformity of nails (1); large congenital melanocytic nevus (7); congenital contractural arachnodactyly (2); congenital sucrase-isomaltase deficiency (1); congenital lactase deficiency (1); cryptophthalmia (16); congenital bilateral absence of vas deferens (2); MLS syndrome (3); severe congenital encephalopathy due to MECP2 mutation (1); congenital megabladder (1); blepharophimosis (27); Klippel-Feil syndrome (8); imperforate anus (51); hypospadias (82)
Further genes annotated only to more specific terms: 2646
Evidence codes: IAGP association of genotype and phenotype

Genes annotated directly (1):
- Bmp4 (bone morphogenetic protein 4): IAGP from MouseDO
